microRNA set: CACNA2D1
Species: Homo sapiens
Database: miEAA, miRTarBase mature

microRNAs (10):
- hsa-miR-1-3p
- hsa-miR-4799-3p
- hsa-miR-5588-5p
- hsa-miR-4731-3p
- hsa-miR-4720-5p
- hsa-miR-4801
- hsa-miR-6814-5p
- hsa-miR-4642
- hsa-miR-4446-5p
- hsa-miR-16-5p
